Organism: Homo sapiens
Source: miEAA, NPInter mature

microRNAs (153):
hsa-miR-101-3p hsa-miR-105-3p hsa-miR-106a-3p hsa-miR-106b-3p hsa-miR-10b-3p hsa-miR-1182 hsa-miR-1184 hsa-miR-1255a hsa-miR-1255b-5p hsa-miR-1258 hsa-miR-1270 hsa-miR-1276 hsa-miR-1284 hsa-miR-129-2-3p hsa-miR-129-5p hsa-miR-1290 hsa-miR-1298-5p hsa-miR-1301-3p hsa-miR-130a-3p hsa-miR-130b-3p hsa-miR-1324 hsa-miR-134-5p hsa-miR-138-2-3p hsa-miR-139-3p hsa-miR-142-3p
hsa-miR-143-3p hsa-miR-144-3p hsa-miR-152-3p hsa-miR-16-2-3p hsa-miR-17-3p hsa-miR-181a-2-3p hsa-miR-181a-3p hsa-miR-181b-3p hsa-miR-181b-5p hsa-miR-181c-3p hsa-miR-181d-5p hsa-miR-1827 hsa-miR-186-3p hsa-miR-18a-3p hsa-miR-18b-5p hsa-miR-195-3p hsa-miR-196a-3p hsa-miR-19a-3p hsa-miR-19b-1-5p hsa-miR-19b-2-5p hsa-miR-200b-3p hsa-miR-200b-5p hsa-miR-200c-3p hsa-miR-205-3p hsa-miR-2052
hsa-miR-20a-3p hsa-miR-20b-3p hsa-miR-2115-3p hsa-miR-216a-3p hsa-miR-216b-5p hsa-miR-217-5p hsa-miR-218-1-3p hsa-miR-219a-2-3p hsa-miR-219a-5p hsa-miR-221-3p hsa-miR-23a-3p hsa-miR-23b-3p hsa-miR-26a-1-3p hsa-miR-26a-2-3p hsa-miR-29b-1-5p hsa-miR-29b-2-5p hsa-miR-301a-3p hsa-miR-301b-3p hsa-miR-302a-3p hsa-miR-3074-3p hsa-miR-3118 hsa-miR-3125 hsa-miR-3126-3p hsa-miR-3138 hsa-miR-3145-3p
hsa-miR-3173-3p hsa-miR-330-3p hsa-miR-338-3p hsa-miR-339-3p hsa-miR-33a-3p hsa-miR-33b-3p hsa-miR-34b-3p hsa-miR-361-3p hsa-miR-3666 hsa-miR-374a-3p hsa-miR-375-3p hsa-miR-376a-3p hsa-miR-376b-3p hsa-miR-378a-5p hsa-miR-382-5p hsa-miR-410-3p hsa-miR-4255 hsa-miR-4262 hsa-miR-4272 hsa-miR-4286 hsa-miR-429 hsa-miR-4295 hsa-miR-4303 hsa-miR-431-3p hsa-miR-4318
hsa-miR-4330 hsa-miR-449c-3p hsa-miR-454-3p hsa-miR-466 hsa-miR-4735-5p hsa-miR-4782-5p hsa-miR-486-3p hsa-miR-488-3p hsa-miR-490-3p hsa-miR-495-3p hsa-miR-498-5p hsa-miR-509-3-5p hsa-miR-509-3p hsa-miR-513a-3p hsa-miR-518a-3p hsa-miR-518b hsa-miR-518c-3p hsa-miR-518d-3p hsa-miR-518e-3p hsa-miR-518f-3p hsa-miR-519d-3p hsa-miR-521 hsa-miR-526b-3p hsa-miR-542-3p hsa-miR-543
hsa-miR-551b-3p hsa-miR-555 hsa-miR-5590-3p hsa-miR-5688 hsa-miR-575 hsa-miR-576-3p hsa-miR-589-3p hsa-miR-603 hsa-miR-619-3p hsa-miR-620 hsa-miR-629-3p hsa-miR-631 hsa-miR-636 hsa-miR-650 hsa-miR-657 hsa-miR-659-3p hsa-miR-670-3p hsa-miR-6807-3p hsa-miR-7-2-3p hsa-miR-764 hsa-miR-877-3p hsa-miR-888-3p hsa-miR-891b hsa-miR-9-3p hsa-miR-93-3p
hsa-miR-936 hsa-miR-940 hsa-miR-944

microRNA set: YWHAB
